Organism: Homo sapiens
Source: Rat Genome Database disease ontology annotations
Evidence codes: EXP inferred from experiment; IAGP association of genotype and phenotype

Genes annotated directly (1):
- RSPH4A (radial spoke head component 4A): EXP from CTD; IAGP from ClinVar; IAGP from OMIM; 5 more

Disease: primary ciliary dyskinesia 11
A primary ciliary dyskinesia that is characterized by reduced exercise tolerance, chronic wet cough, recurrent respiratory infections, bronchiectasis, nasal symptoms, ear obstruction with consequent hearing problems, low weight, and short stature, and has material basis in homozygous or compound heterozygous mutation in the RSPH4A gene on chromosome 6q22.
Identifier: DOID:0110602
Synonyms: CILD11; primary ciliary dyskinesia 11, without situs inversus
Parent terms: is a primary ciliary dyskinesia
